microRNA set: RPL7L1
Species: Homo sapiens
Database: miEAA, miRTarBase mature

microRNAs (175):
hsa-miR-100-5p, hsa-miR-101-3p, hsa-miR-103b, hsa-miR-1178-3p, hsa-miR-1200, hsa-miR-1227-3p, hsa-miR-1245b-3p, hsa-miR-1271-5p, hsa-miR-1273h-5p, hsa-miR-1285-3p, hsa-miR-130a-5p, hsa-miR-136-5p, hsa-miR-138-2-3p, hsa-miR-144-3p, hsa-miR-1468-3p, hsa-miR-149-3p, hsa-miR-153-3p, hsa-miR-181b-2-3p, hsa-miR-181b-3p, hsa-miR-182-5p, hsa-miR-183-5p, hsa-miR-186-5p, hsa-miR-18a-3p, hsa-miR-191-3p, hsa-miR-1914-3p,
hsa-miR-193b-3p, hsa-miR-196a-3p, hsa-miR-214-3p, hsa-miR-214-5p, hsa-miR-23a-3p, hsa-miR-23b-3p, hsa-miR-23c, hsa-miR-24-3p, hsa-miR-3065-5p, hsa-miR-30b-3p, hsa-miR-30c-1-3p, hsa-miR-30c-2-3p, hsa-miR-31-3p, hsa-miR-31-5p, hsa-miR-3120-3p, hsa-miR-3121-3p, hsa-miR-3122, hsa-miR-3151-3p, hsa-miR-3184-5p, hsa-miR-3187-5p, hsa-miR-3189-5p, hsa-miR-33a-3p, hsa-miR-34a-3p, hsa-miR-3619-5p, hsa-miR-3622a-5p,
hsa-miR-3651, hsa-miR-3689a-3p, hsa-miR-3689b-3p, hsa-miR-3689c, hsa-miR-383-3p, hsa-miR-3913-5p, hsa-miR-3934-3p, hsa-miR-3942-5p, hsa-miR-3943, hsa-miR-423-5p, hsa-miR-425-5p, hsa-miR-4252, hsa-miR-4269, hsa-miR-4291, hsa-miR-4307, hsa-miR-4323, hsa-miR-4324, hsa-miR-4330, hsa-miR-4420, hsa-miR-4424, hsa-miR-4433b-3p, hsa-miR-4438, hsa-miR-450a-1-3p, hsa-miR-4514, hsa-miR-4530,
hsa-miR-4534, hsa-miR-4659a-3p, hsa-miR-4659b-3p, hsa-miR-4679, hsa-miR-4688, hsa-miR-4692, hsa-miR-4703-5p, hsa-miR-4712-3p, hsa-miR-4715-3p, hsa-miR-4722-3p, hsa-miR-4728-5p, hsa-miR-4742-5p, hsa-miR-489-3p, hsa-miR-5008-5p, hsa-miR-5089-5p, hsa-miR-513b-5p, hsa-miR-5189-5p, hsa-miR-5194, hsa-miR-544b, hsa-miR-545-3p, hsa-miR-548a-5p, hsa-miR-548ab, hsa-miR-548ad-5p, hsa-miR-548ae-5p, hsa-miR-548ak,
hsa-miR-548am-5p, hsa-miR-548ap-5p, hsa-miR-548aq-5p, hsa-miR-548ar-5p, hsa-miR-548as-5p, hsa-miR-548au-5p, hsa-miR-548ay-5p, hsa-miR-548b-5p, hsa-miR-548bb-5p, hsa-miR-548c-5p, hsa-miR-548d-5p, hsa-miR-548h-5p, hsa-miR-548i, hsa-miR-548j-5p, hsa-miR-548n, hsa-miR-548o-5p, hsa-miR-548p, hsa-miR-548w, hsa-miR-548y, hsa-miR-549a-3p, hsa-miR-559, hsa-miR-5694, hsa-miR-582-5p, hsa-miR-586, hsa-miR-593-5p,
hsa-miR-607, hsa-miR-612, hsa-miR-615-3p, hsa-miR-619-5p, hsa-miR-636, hsa-miR-6504-3p, hsa-miR-6506-5p, hsa-miR-6512-3p, hsa-miR-6513-5p, hsa-miR-6514-3p, hsa-miR-653-3p, hsa-miR-660-3p, hsa-miR-661, hsa-miR-6715b-5p, hsa-miR-6720-5p, hsa-miR-6727-3p, hsa-miR-6734-5p, hsa-miR-6738-5p, hsa-miR-6743-5p, hsa-miR-6747-3p, hsa-miR-676-3p, hsa-miR-6767-3p, hsa-miR-6769a-3p, hsa-miR-6779-5p, hsa-miR-6780a-5p,
hsa-miR-6785-5p, hsa-miR-6788-5p, hsa-miR-6799-5p, hsa-miR-6809-5p, hsa-miR-6811-3p, hsa-miR-6847-3p, hsa-miR-6849-3p, hsa-miR-6860, hsa-miR-6869-5p, hsa-miR-6875-3p, hsa-miR-6883-5p, hsa-miR-7106-5p, hsa-miR-7151-3p, hsa-miR-761, hsa-miR-766-3p, hsa-miR-769-3p, hsa-miR-7977, hsa-miR-802, hsa-miR-8082, hsa-miR-873-3p, hsa-miR-877-3p, hsa-miR-887-5p, hsa-miR-95-5p, hsa-miR-96-5p, hsa-miR-99a-5p
